Organism: Rattus norvegicus
Source: Gene Ontology annotations
Aspect: biological process
Evidence codes: IDA direct assay; IEA electronic annotation; ISO sequence orthology

Genes annotated directly (2):
- Mir30e (microRNA 30e): involved in, IDA (occurs in cardiac myoblast; part of regulation of cardiac muscle contraction) PMID:25950484
- Rgs2 (regulator of G-protein signaling 2): involved in, IEA; ISO

GO term: regulation of adenylate cyclase-inhibiting adrenergic receptor signaling pathway
Any process that modulates the frequency, rate or extent of an adenylate cyclase-inhibiting adrenergic receptor signaling pathway activity. An adrenergic receptor signaling pathway is the series of molecular signals generated as a consequence of an adrenergic receptor binding to one of its physiological ligands.
Identifier: GO:0071877
Synonyms: regulation of adrenergic receptor signaling pathway; regulation of adrenergic receptor signalling pathway
Parent terms: is a regulation of G protein-coupled receptor signaling pathway
Regulates: regulates adenylate cyclase-inhibiting adrenergic receptor signaling pathway
